# RAD21_ENCODE

Organism: Homo sapiens
Source: Enrichr library ENCODE and ChEA Consensus TFs from ChIP-X
Set type: target genes near binding peaks of a transcription factor in ChIP experiments

Genes (1265):
AAA1, AADAT, ABCA1, ABCA15P, ABCA3, ABCC5, ABR, ABT1, ABTB2, ACBD4, ACHE, ACSS2, ACTR1A, ADAMTS16, ADAMTS17, ADAMTSL2, ADAP1, ADCK5, ADCY4, ADGRB2, ADNP, ADRA1B, ADRA2A, ADRM1, ADSL,
AFTPH, AGO2, AHCY, AHCYL1, AHSA1, AIPL1, ALAD, ALG10, ALG10B, ALK, ALKBH2, ALKBH8, AMIGO2, AMZ1, ANKLE1, ANKRD13B, ANKRD17, ANKRD2, ANKRD31, ANKRD36, ANKRD36B, ANKRD39, ANKRD6, ANTXR1, ANXA2P2,
ANXA2R, AOC2, AP3M2, AP4B1, AP4E1, AP5S1, APBA1, APBB2, APOA1, APOA5, APOB, APOE, APP, AQP7, ARFRP1, ARG2, ARHGAP22, ARHGEF12, ARHGEF16, ARHGEF17, ARHGEF40, ARK2N, ARL15, ARL2, ARL2-SNX15,
ARL4A, ARMC12, ARPC3, ARRB2, ARRDC3, ARTN, ASAP2, ASB6, ASB9P1, ASF1B, ASIC1, ASNSD1, ASTL, ATAD2B, ATF1, ATG16L1, ATL1, ATMIN, ATN1, ATOSB, ATP2B4, ATP5F1D, ATP5MC2, ATP6V0CP3, ATP6V1A,
ATP6V1G2, ATP7A, ATP8B3, ATXN1, AZIN1, B3GAT2, B4GALNT1, B4GALT4, BAIAP2L1, BAMBI, BASP1, BASP1-AS1, BATF2, BAZ2A, BBS10, BCAS4, BCL2L1, BCL6B, BCR, BDH2, BECN1, BEND6, BHLHE40, BICDL3P, BLTP2,
BLVRB, BMP1, BNIP2, BRD8, BRF2, BTBD17, BTBD18, C11orf86, C12orf57, C19orf12, C1orf220, C1QBP, C1QC, C1R, C1RL, C20orf203, C3orf18, C3orf36, C3orf49, C9orf163, CA11, CA2, CACNA1S, CALCB, CAPN1,
CARMIL1, CARMIL2, CASKIN1, CASKIN2, CASP8, CASTOR1, CATIP, CATSPERG, CATSPERZ, CBX6, CCDC110, CCDC124, CCDC142, CCDC144BP, CCDC149, CCDC175, CCDC42, CCDC71L, CCDC73, CCDC83, CCDC85A, CCDC88C, CCDC97, CCL1, CD14,
CD160, CD164, CD300LG, CD6, CD8A, CDC20B, CDC26, CDC37, CDC40, CDC42EP2, CDC73, CDH24, CDK2AP1, CDK5RAP3, CDK9, CDKL4, CDS2, CEACAM1, CEACAM8, CEBPB, CEBPD, CEBPE, CEMIP, CEMIP2, CENPB,
CENPS, CENPS-CORT, CEP135, CEP70, CEP85, CFAP276, CFAP68, CFAP77, CFLAR-AS1, CHCHD10, CHD1L, CHD9, CHPF, CHRNE, CHST13, CIAO1, CIART, CIB2, CILK1, CIMIP5, CITED2, CLDN1, CLTB, CLU, CNEP1R1,
CNNM2, CNTFR, COG1, COIL, COL12A1, COL13A1, COL14A1, COL1A1, COL1A2, COL26A1, COL27A1, COL8A2, COL9A2, COMTD1, COPZ1, CORIN, COXFA4L2, CPEB3, CPED1, CPS1-IT1, CPSF1, CPZ, CRB2, CRH, CRYZ,
CSF3, CSHL1, CSMD3, CSNK1G1, CST9, CTHRC1, CTNNA3, CTXN1, CUX1, CXCL12, CYP46A1, DACT3, DAPK2, DCLRE1B, DCTN6, DCTPP1, DDAH2, DDIT4, DDX18, DDX20, DDX23, DECR1, DEF6, DENR, DEPTOR,
DHRS4, DHX8, DIAPH1, DIP2B, DIPK1A, DIRC3, DLK2, DLX2, DLX3, DMTN, DNAAF2, DNAH7, DNAJB2, DNER, DNM2, DNMT3A, DOK2, DOP1A, DPH1, DPY19L1, DPYSL5, DRC12, DTL, DTWD2, DTX4,
DUSP1, DUSP16, DUSP23, DUSP5, DYRK3, EDAR, EDN1, EEF2, EEF2K, EEIG2, EFHD1, EFNB1, EFNB2, EGR2, EHD2, EID2, EID2B, EIF3F, ELAPOR1, ELAVL3, ELF3, ELF5, ELFN2, ELK4, ELN,
ELOF1, ELOVL4, ENC1, EP400, EPB41L4A, EPB41L4B, EPC1, EPHA4, EPHB1, EPHB3, EPHB6, EPPIN, EPPIN-WFDC6, ERCC4, ERCC5, ERLIN2, ERMN, ESAM, ESS2, ESYT1, ETS2, EXOG, EXT2, F5, FAM184A,
FAM194C, FAM220A, FAM50B, FAM89B, FBXO34, FBXO43, FBXO7, FCHO2, FCHSD2, FDXACB1, FEM1A, FES, FFAR1, FGD6, FGF1, FGF18, FGF7, FGF8, FHOD3, FIGLA, FIMP1, FITM2, FJX1, FKBP7, FLJ33534,
FLNB, FLT3LG, FLVCR2, FMNL3, FMO4, FNDC5, FNDC8, FNTB, FOXD2, FOXS1, FRA10AC1, FRS3, FST, FUCA1, FXN, FXYD3, FXYD7, FYB2, GAD1, GADD45B, GADD45G, GAREM1, GAS1, GASK1B, GATA3,
GATAD1, GCG, GDF5, GDPD1, GDPD3, GFI1B, GGA1, GGT7, GH1, GINS4, GIPC3, GJD3, GLI1, GLIPR1L1, GLIS2, GLOD5, GLTPD2, GMIP, GNAT1, GNPTAB, GOLT1A, GORASP2, GPR108, GPR142, GPR156,
GPR160, GPRC5B, GPX8, GRAMD1C, GRIN2A, GRIN3B, GRK2, GRK5, GRM8, GRN, GRPR, GSE1, GSS, GUCY2EP, H2AC20, H2AC21, H2AZ1, H2AZ2, H2BC21, HAO2, HAS2, HAS3, HAUS7, HAX1, HBQ1,
HCG25, HDAC10, HDDC3, HEPACAM2, HES1, HES3, HGFAC, HIC1, HINT3, HIPK2, HNF1A-AS1, HNRNPUL1, HOOK2, HOXC10, HPD, HRK, HS3ST3B1, HSD17B10, HSD17B14, HSD17B6, HSD3B7, HTR1A, HTR1E, HYAL2, ICAM1,
IDH1, IDUA, IFT38, IFT46, IGFBP3, IGFBP5, IGFBP6, IGSF11, IL6, IL6R, IMP3, INKA1, INPP5K, INSL6, INSRR, INSYN2B, INTS7, IRF9, IRGM, IRGQ, ISCU, ISG20L2, ISLR2, ITGA10, JADE1,
JAG1, JUN, KAT5, KATNBL1, KAZALD1, KCNA2, KCNB1, KCND2, KCNE1, KCNG3, KCNH1, KCNK15, KCTD6, KDM7A, KHK, KIAA1549L, KIF14, KIF20A, KIF26A, KIF26B, KIFC2, KIRREL1, KLC2, KLHDC10, KLHDC8B,
KLHDC9, KLHL22, KMT2D, KPTN, LACTB2, LCOR, LDAF1, LETM2, LETMD1, LGI4, LGR6, LHFPL7, LIMD1, LIMK2, LINC00229, LINC00475, LINC00518, LINC00574, LINC01600, LINC02210, LINC02716, LINC02875, LINGO1, LIX1, LMO1,
LMOD3, LMTK2, LOC100128076, LOC100130987, LOC100132111, LOC100505478, LOC100505549, LOC100505622, LOC100505658, LOC100506474, LOC100507140, LOC100507373, LOC100507501, LOC100507577, LOC100652770, LOC113230, LOC256880, LOC283194, LOC283731, LOC284009, LOC284632, LOC284837, LOC284950, LOC285847, LOC440117,
LOC63930, LOC646938, LOC653486, LOC728084, LOC730101, LOC730668, LOXHD1, LPA, LPCAT3, LPCAT4, LPIN3, LRCH1, LRIG2, LRP10, LRP11, LRP4, LRRC4C, LRRC71, LRRK1, LRRN3, LSM11, LSM4, LSMEM1, LTBP1, LYL1,
LYSMD3, LZIC, MACF1, MAF, MAFA, MAFB, MAML2, MAN2A1, MAN2C1, MAP3K4, MAP3K5, MAP4K5, MAPK14, MAPK9, MAPKBP1, MARCHF5, MARCHF7, MARCKS, MARK2, MATCAP1, MB, MC3R, MC5R, MCIDAS, MCM10,
MEAK7, MED11, MED13, MED23, MEGF10, MEGF8, MET, METAP1, METTL25B, METTL5, MEX3B, MGAT5B, MICAL2, MIEN1, MINDY1, MIR100HG, MIR101-1, MIR1181, MIR1260B, MIR129-1, MIR130A, MIR1322, MIR141, MIR145, MIR153-1,
MIR1915, MIR1915HG, MIR193A, MIR200C, MIR22, MIR26A1, MIR2861, MIR29A, MIR3131, MIR3158-1, MIR3158-2, MIR3185, MIR33B, MIR3654, MIR3925, MIR3960, MIR4323, MIR4443, MIR449A, MIR449B, MIR449C, MIR4652, MIR4672, MIR4687, MIR4695,
MIR4709, MIR4739, MIR567, MIR589, MIR601, MIR614, MIR615, MIR638, MIR646HG, MIR759, MIR92B, MITD1, MLF2, MND1, MOB3B, MORC2-AS1, MORC4, MORF4L2, MORN3, MRGPRG, MRGPRG-AS1, MRGPRX4, MRM1, MRPL17, MRPL30,
MRPL38, MRPL39, MRPL4, MRPS12, MTERF1, MTF1, MTMR4, MTX1, MUC1, MUCL1, MYC, MYCL, MYCN, MYCNOS, MYEOV, MYH7B, MYL12A, MYLIP, MYLK4, MYO1D, MYO7A, MYOCD, MYOF, MYOM3, N4BP2,
NAA50, NABP2, NAPA, NBN, NCAM2, NCEH1, NCKIPSD, NCOA4, NCOR2, NDUFA6, NDUFAF4, NDUFAF6, NDUFB6, NECAB2, NECTIN1, NECTIN2, NEDD4L, NEK1, NEK5, NEK7, NEK8, NES, NEU1, NEURL3, NFE2L2,
NFKB2, NFKBIL1, NHEJ1, NHLRC1, NIPAL3, NKAIN2, NME1, NME1-NME2, NMNAT1, NOB1, NOG, NOL4L, NOP10, NOTUM, NPBWR1, NPC1, NPDC1, NPFF, NPPA-AS1, NPPC, NPR1, NPR2, NPY1R, NR2F2, NR4A1,
NR6A1, NRN1L, NRXN2, NSG2, NTMT1, NTS, NUDT17, NUDT19, NUDT8, NXN, NYAP1, ODAD1, OLFML3, OMA1, OPN5, OPTN, OR2A14, OR4S1, ORAI1, OXTR, P4HTM, PACS1, PAFAH2, PAK6, PARL,
PARM1, PARP14, PARP3, PAX2, PCBD2, PCDH1, PCDH12, PCDHB10, PCDHB14, PCDHGA10, PCDHGB7, PCNA, PCP4, PDE11A, PDE5A, PDGFRA, PDK2, PDRG1, PDS5A, PDS5B, PDZD9, PEAR1, PEX26, PEX5, PGCKA1,
PHLDA1, PHLPP1, PIEZO1, PIGC, PIGO, PIGV, PIGZ, PIM2, PINK1, PINX1, PIP5K1C, PITPNC1, PITPNM1, PKN3, PLCD3, PLCL1, PLEC, PLEKHA3, PLEKHG2, PLEKHG4, PLEKHJ1, PLK2, PLK3, PLRG1, PLXDC1,
PLXNA2, PLXNB3, PMPCB, PNPLA4, POLQ, POLR1F, POLR2J4, POLR3B, POLR3E, POMK, POP7, POU2F2, POU2F3, PPARD, PPFIBP2, PPIB, PPIF, PPM1F, PPM1G, PPM1J, PPP1CB, PPP1R3B, PPP2CB, PPP3R1, PPP6R2,
PPY, PRAC2, PRDM1, PRICKLE4, PRIM2, PRND, PRPF4, PRRC2C, PRSS48, PRSS56, PRUNE1, PSMB4, PSMC3IP, PSMC4, PSMD3, PSMD9, PSMG2, PSORS1C2, PSTPIP2, PTDSS2, PTGR1, PTH2R, PTK6, PTP4A2, PTPRE,
PTPRF, PTPRU, PXN, QTRT1, RAB13, RAB27A, RABAC1, RAC3, RAD51D, RAD51L3-RFFL, RAD52, RADIL, RAI1, RALGDS, RAMP1, RARS1, RASD1, RASSF5, RBIS, RBM15B, RBM17, RBM46, RBM4B, REPS1, REV1,
RFFL, RGMA, RGMB, RGS3, RGS9, RHOC, RHOF, RHOQ, RIN1, RIPOR3, RND2, RND3, RNF126, RNF150, RNF207, RNF215, RNF216P1, RNF224, RNF24, RNF43, RNF7, RP9, RPGR, RPL10A, RPL18A,
RPL27, RPP14, RPP25L, RPRM, RRH, RRM2, RRP9, RRS1, RSAD1, RSPH6A, RTN4R, RTN4RL1, RUFY4, RWDD3, RXFP3, SAA3P, SACK1D, SAMD5, SARS2, SAT1, SCAF11, SCAI, SCAP, SCARA5, SCGB1C1,
SCGB2A1, SCN2A, SCN3A, SCN5A, SCNN1G, SCRN2, SDC1, SDF2L1, SDK1, SEC14L1, SEC31B, SELENOM, SELL, SEMA5B, SEMA6A, SENP3, SENP3-EIF4A1, SF3A2, SFR1, SFRP4, SFTPA2, SGPL1, SH2D3A, SH3KBP1, SH3RF3,
SHROOM1, SIGLECL1, SIK2, SIX5, SLC11A2, SLC12A9, SLC14A1, SLC14A2, SLC22A11, SLC25A1, SLC25A45, SLC25A5, SLC25A51, SLC26A2, SLC26A5, SLC26A6, SLC27A4, SLC29A3, SLC2A13, SLC2A4, SLC2A8, SLC30A5, SLC35E4, SLC36A1, SLC39A13,
SLC39A8, SLC43A2, SLC52A3, SLC5A5, SLC60A2, SLC61A1, SLC6A4, SLC7A7, SLC9A4, SLC9A7, SLIT3, SMAGP, SMCO4, SMG7-AS1, SMIM29, SMIM5, SMNDC1, SMYD5, SNAPC4, SNAPC5, SNHG20, SNORA24, SNORD124, SNORD126, SNORD139,
SNORD83A, SNRPE, SNX18, SOAT1, SOCS1, SOCS2, SOCS3, SOD2, SORCS2, SORT1, SOST, SP1, SPAG1, SPATA20, SPG11, SPG7, SPP1, SPTB, SRD5A3, SRGAP1, SRP9, SRRM4, SSH2, STAG1, STAG2,
STAM2, STARD10, STAT6, STEAP1, STIM1, STK10, STK17A, STK32B, STPG1, STRA13, STUM, STX16, STX3, STYK1, SUDS3, SUFU, SULF2, SUOX, SVIL, SYNM, SYNPO2, SYS1, SYT17, SYT8, TAF1C,
TAF6L, TAFA2, TAFA3, TBC1D14, TBC1D21, TBC1D4, TBC1D8, TBX6, TCAM1P, TCEA2, TCP11, TCTN3, TEKT4, TENT5A, TERC, TEX264, TFE3, TFEB, TGFA, TGFB3, TGM2, THBS1, THBS3, TIGD2, TIMCC,
TIMM22, TINF2, TIPARP, TIPARP-AS1, TIPE2, TLCD1, TLCD3B, TLR10, TLR6, TM7SF2, TM7SF3, TMCC2, TMEM102, TMEM106C, TMEM114, TMEM121, TMEM127, TMEM134, TMEM158, TMEM161A, TMEM170A, TMEM51, TMEM51-AS1, TMEM65, TMEM82,
TMEM92, TMEM95, TMPO, TMPRSS9, TMTC2, TNFAIP3, TNFAIP8L2-SCNM1, TNFRSF14, TNFRSF21, TNNI2, TOMM40L, TOMM6, TOR2A, TP53, TPD52L2, TPH2, TRABD2A, TRAPPC3, TRAPPC5, TREX1, TRIB1, TRIB2, TRIP10, TRMO, TRPV2,
TSC22D2, TSC22D3, TSEN54, TSHR, TSLIG3C, TTC19, TTC21B, TTC31, TTC33, TTLL1, TYRO3, TYSND1, TYW3, UBE2G1, UBE2L6, UBE2Q1, UBE2T, UBE3D, UBXN1, UCHL3, UGT1A5, UNC5CL, UPK2, UQCC2, USB1,
USF2, USH1G, USP42, VEGFA, VEZT, VIPAS39, VKORC1, VMO1, VPS18, VPS36, VPS37D, VTA1, VTRNA1-2, WARS1, WASF1, WDR18, WDR25, WDR38, WDR41, WFDC10A, WFDC9, WNK1, WNT1, WNT11, WNT2B,
WNT7B, WNT9A, XKR9, XTBD1, XXYLT1, XYLB, YARS2, YOD1, YPEL2, ZAR1L, ZBBX, ZBTB39, ZC3H10, ZCCHC9, ZGPAT, ZMYM2, ZMYND10, ZNF185, ZNF20, ZNF219, ZNF25, ZNF251, ZNF3, ZNF319, ZNF341,
ZNF354A, ZNF491, ZNF576, ZNF746, ZNF778, ZNF786, ZNF821, ZNF843, ZNHIT2, ZNRD2, ZNRF1, ZPBP, ZSCAN10, ZSCAN2, ZSWIM7
